Organism: Aspergillus nidulans FGSC A4
Source: Gene Ontology annotations
Aspect: biological process
Evidence codes: IBA biological aspect of ancestor; IEA electronic annotation

Genes annotated directly: involved in, IBA; IEA (5):
ANIA_01920, ANIA_04131, ANIA_05035, ANIA_05187, ANIA_07250

GO term: sodium ion export across plasma membrane
The directed movement of sodium ions from inside of a cell, across the plasma membrane and into the extracellular region.
Identifier: GO:0036376
Synonyms: sodium ion export from cell
Parent terms: is a sodium ion transmembrane transport; is a export across plasma membrane
